Gene list: plasma eosinophil count
Species: Homo sapiens
Database: Harmonizome dataset GAD Gene-Disease Associations
Description: disease cluster belonging to disease group hematological (Genetic Association Database)
Set type: disease
Association: gene-disease associations curated from genetic association studies
Measurement: genetic association by data aggregation from genome-wide association and other genetic association studies

Genes (8):
- GATA2 (GATA binding protein 2)
- IL33R (interleukin 33 receptor)
- WDR36 (WD repeat domain 36)
- IL5 (interleukin 5)
- SH2B3 (SH2B adaptor protein 3)
- HLA-E (major histocompatibility complex, class I, E)
- TSLP (thymic stromal lymphopoietin)
- IKZF2 (IKAROS family zinc finger 2)
